prevertebral ganglion
Mus musculus, Alliance of Genome Resources curated wild-type expression

Identifier: EMAPA:36979
Parent terms: is a sympathetic ganglion
Child terms with annotated genes: celiac ganglion (6)
Aspect: anatomical structure

Genes expressed here (2):
- Mki67 (antigen identified by monoclonal antibody Ki 67): (TS26, immunohistochemistry) PMID:30850723
- Th (tyrosine hydroxylase): (TS26, immunohistochemistry) PMID:30850723

Further genes annotated to more specific terms (5):
Cyp17a1, D430041D05Rik, Dixdc1, Fam107a, Igf2r
